# Protein Synthesis: Cysteine

Organism: Homo sapiens
Source: PathWhiz, Enrichment Map gene sets

Genes (80):
- CARS1 (cysteinyl-tRNA synthetase 1)
- FAU (FAU ubiquitin like and ribosomal protein S30 fusion)
- RACK1 (receptor for activated C kinase 1)
- RPL10 (ribosomal protein L10)
- RPL10A (ribosomal protein L10a)
- RPL11 (ribosomal protein L11)
- RPL12 (ribosomal protein L12)
- RPL13 (ribosomal protein L13)
- RPL13A (ribosomal protein L13a)
- RPL14 (ribosomal protein L14)
- RPL15 (ribosomal protein L15)
- RPL17 (ribosomal protein L17)
- RPL18 (ribosomal protein L18)
- RPL18A (ribosomal protein L18a)
- RPL19 (ribosomal protein L19)
- RPL21 (ribosomal protein L21)
- RPL22 (ribosomal protein L22)
- RPL23 (ribosomal protein L23)
- RPL23A (ribosomal protein L23a)
- RPL24 (ribosomal protein L24)
- RPL26 (ribosomal protein L26)
- RPL27 (ribosomal protein L27)
- RPL27A (ribosomal protein L27a)
- RPL28 (ribosomal protein L28)
- RPL29 (ribosomal protein L29)
- RPL3 (ribosomal protein L3)
- RPL30 (ribosomal protein L30)
- RPL31 (ribosomal protein L31)
- RPL32 (ribosomal protein L32)
- RPL34 (ribosomal protein L34)
- RPL35 (ribosomal protein L35)
- RPL35A (ribosomal protein L35a)
- RPL36 (ribosomal protein L36)
- RPL36A (ribosomal protein L36a)
- RPL37 (ribosomal protein L37)
- RPL37A (ribosomal protein L37a)
- RPL38 (ribosomal protein L38)
- RPL39 (ribosomal protein L39)
- RPL4 (ribosomal protein L4)
- RPL41 (ribosomal protein L41)
- RPL5 (ribosomal protein L5)
- RPL6 (ribosomal protein L6)
- RPL7 (ribosomal protein L7)
- RPL7A (ribosomal protein L7a)
- RPL8 (ribosomal protein L8)
- RPL9P8 (ribosomal protein L9 pseudogene 8)
- RPLP0 (ribosomal protein lateral stalk subunit P0)
- RPLP1 (ribosomal protein lateral stalk subunit P1)
- RPLP2 (ribosomal protein lateral stalk subunit P2)
- RPS10 (ribosomal protein S10)
- RPS11 (ribosomal protein S11)
- RPS12 (ribosomal protein S12)
- RPS13 (ribosomal protein S13)
- RPS14 (ribosomal protein S14)
- RPS15 (ribosomal protein S15)
- RPS15A (ribosomal protein S15a)
- RPS16 (ribosomal protein S16)
- RPS17 (ribosomal protein S17)
- RPS18 (ribosomal protein S18)
- RPS19 (ribosomal protein S19)
- RPS2 (ribosomal protein S2)
- RPS20 (ribosomal protein S20)
- RPS21 (ribosomal protein S21)
- RPS23 (ribosomal protein S23)
- RPS24 (ribosomal protein S24)
- RPS25 (ribosomal protein S25)
- RPS26 (ribosomal protein S26)
- RPS27 (ribosomal protein S27)
- RPS28 (ribosomal protein S28)
- RPS29 (ribosomal protein S29)
- RPS3 (ribosomal protein S3)
- RPS3A (ribosomal protein S3A)
- RPS4X (ribosomal protein S4 X-linked)
- RPS5 (ribosomal protein S5)
- RPS6 (ribosomal protein S6)
- RPS7 (ribosomal protein S7)
- RPS8 (ribosomal protein S8)
- RPS9 (ribosomal protein S9)
- RPSA (ribosomal protein SA)
- UBA52 (ubiquitin A-52 residue ribosomal protein fusion product 1)

Identifier: PW112918
